# proximal/distal pattern formation

Organism: Bos taurus
Source: Gene Ontology annotations
Aspect: biological process
Evidence codes: IBA biological aspect of ancestor; IEA electronic annotation

The regionalization process in which specific areas of cell differentiation are determined along a proximal/distal axis. The proximal/distal axis is defined by a line that runs from main body (proximal end) of an organism outward (distal end).

Genes annotated directly (3):
- HOXD9 (homeobox D9): involved in, IBA
- HOXC9 (homeobox C9): involved in, IBA
- DLL1 (delta like canonical Notch ligand 1): involved in, IEA

Further genes annotated to more specific terms (5):
IRX1, IRX2, IRX3, OSR1, SIX3

Identifier: GO:0009954
Parent terms: is a regionalization
Child terms with annotated genes: proximal/distal axis specification (1); proximal/distal pattern formation involved in nephron development (4)
